dolichyldiphosphatase activity (GO:0047874)
Homo sapiens, miEAA, GO Annotations indirect mature

microRNAs (1):
- hsa-miR-1-3p
